autosomal recessive nonsyndromic deafness 25
Drosophila melanogaster, Alliance of Genome Resources disease annotations

An autosomal recessive nonsyndromic deafness that is characterized by prelingual onset with moderate to profound, progressive hearing loss and has material basis in mutation in the GRXCR1 gene on chromosome 4p13.

Identifier: DOID:0110483
Synonyms: autosomal recessive deafness 25; AUTOSOMAL RECESSIVE NONSYNDROMIC HEARING LOSS 25; DFNB25
Parent terms: is a autosomal recessive nonsyndromic deafness
Evidence codes: IEA electronic annotation

Associated genes (2):
- CG31559 (uncharacterized protein): implicated via orthology, IEA based on GRXCR1 (Hsa)
- CG12206 (uncharacterized protein): implicated via orthology, IEA based on GRXCR1 (Hsa)
